Dendritic cell:Synovium
Homo sapiens, Enrichr library CellMarker Augmented 2021

Set type: marker genes of a cell type
Resource: http://biocc.hrbmu.edu.cn/CellMarker/

Genes (101):
FGL2 CD180 SIGLEC10 ARHGAP30 LRRC25 EVI2B CYBB JAML WDFY4 CD300LB BIN2 CYTH4 FCGR3B IL10RA P2RY13 VNN2 FCGR2C C1orf162 ADGRE3 PIK3R5 RASGRP4 NCF1B PTPRC AOAH RGS18
CSF3R MYO1F NCF1C PRAM1 FCGR2B LILRA5 RNASE6 MPEG1 NCF1 SIGLEC9 HK3 ARHGAP9 LILRB3 LILRB2 MEFV CYTIP FGD2 TLR8 MNDA PARVG CFP CD300A NCKAP1L ITGAM HCK
ITGAL FCGR3A LCP2 ARHGAP15 CD300LF LILRA1 GAPT LILRB1 TYROBP ARHGAP25 FPR1 NFAM1 ADGRE2 LST1 DPEP2 SPI1 CLEC12A MS4A7 CSF2RB GPR65 FGR CLEC7A PLEK TAGAP NCF4
FPR2 IKZF1 CD53 SASH3 TRAF3IP3 SNX20 CD48 LAIR1 SIGLEC14 CR1 SCIMP CD84 C11orf21 LILRA6 ITGAX FCER1G MS4A6A BTK FCGR2A SLC11A1 AIF1 DOCK8 LILRA2 SIGLEC7 FCN1
IGSF6
